GO0071392 cellular response to estradiol stimulus
Rattus norvegicus, miEAA, miRWalk GO mature

microRNAs (7):
- rno-miR-100-5p
- rno-miR-29b-3p
- rno-miR-99b-5p
- rno-miR-383-5p
- rno-miR-99a-5p
- rno-miR-30a-3p
- rno-miR-223-3p
